Organism: Danio rerio
Source: FishEnrichr library GO Biological Process GeneRIF Predicted zscore
Set type: genes predicted for the term from their co-expression with genes already linked to it

Genes (99):
abcc6a, ackr3b, akt2, amotl2a, apln, aqp3a, ar, cav1, cavin1b, cd2ap, cemip2, cldnb, col12a1b, col18a1a, col1a1b, crb1, crb2a, creb3l2, crim1, dlx3b, epas1b, epha4a, erbb2, fbn3, flna,
frem1a, frem1b, gli1, gli2a, grhl1, hmgcs1, hsp90aa1.1, hspg2, igf1ra, inhbb, inppl1a, ism1, itchb, jag1b, jag2b, jupa, kat6a, kdm6ba, kitlga, kremen1, lamb1a, loxl3b, lrp2a, lrp5, lum,
lzts2a, macf1a, meis1b, meis3, mkxa, myf5, myh10, myh9a, myo18aa, myo1ea, myo5b, ncor1, net1, notch3, pappa2, pcdh18b, piezo1, pkd2, plxnb2a.1, plxnb2b, pmelb, prdm5, ptgdsb.1, rbp3, ret,
rho, runx2b, scinla, slc26a2, sox9a, stra6, sulf1, tbx1, tfap2c, tgfb3, tp53bp2b, tp63, unc119a1, unc45b, upk3b, usp9, vclb, vgll4b, wls, wnt3a, wnt5b, wnt9a, wwtr1, yap1

Gene list: smooth muscle cell proliferation (GO:0048659)
